GO term: smoothened signaling pathway
Species: Xenopus laevis
Database: Gene Ontology annotations
Description: The series of molecular signals generated as a consequence of activation of the transmembrane protein Smoothened.
Identifier: GO:0007224
Synonyms: hedgehog signaling pathway; smoothened signalling pathway
Parent terms: is a cell surface receptor signaling pathway
Aspect: biological process
Evidence codes: IDA direct assay; IEA electronic annotation; ISS sequence or structural similarity

Genes annotated directly (5):
- evc.L (EvC ciliary complex subunit 1 L homeolog): acts upstream of or within, IEA
- KIAA0586.L (KIAA0586 L homeolog): acts upstream of or within, IEA
- boc.L (BOC cell adhesion associated, oncogene regulated L homeolog): acts upstream of or within, IEA
- gli1.S (GLI family zinc finger 1 S homeolog): acts upstream of or within, IDA PMID:10375510; IDA PMID:9584120
- smo.S (smoothened, frizzled class receptor S homeolog): acts upstream of or within, IDA PMID:29804838

Genes annotated directly: acts upstream of or within, ISS (7):
- b9d1.L (B9 protein domain 1 L homeolog)
- dhh.L (desert hedgehog L homeolog)
- dhh.S (desert hedgehog S homeolog)
- ihh.S (indian hedgehog S homeolog)
- septin2.L (septin 2 L homeolog)
- septin2.S (septin 2 S homeolog)
- smo.L (smoothened, frizzled class receptor L homeolog)
